Organism: Homo sapiens
Source: ChEA3, GTEx co-expression library
Content: the 300 genes whose expression follows the factor's most closely across GTEx samples

Co-expressed genes (300):
CHN1, SERPINI1, GRIA3, RAB6B, CNTNAP2, RTN3, C11orf87, NECAB1, MAP1A, GLRB, NRG3, SULT4A1, KIAA1549L, SLC4A10, TAGLN3, AK5, PPP2R2C, TPPP, FRMPD4, LRRTM2, KIF3C, RAB3A, TMEM132D, MAPK10, DLGAP1,
KCNV1, FAIM2, BTBD8, FAM81A, KCNIP4, DLG2, CDK5R1, CADM2, ATL1, GRIA2, NAP1L2, GNG3, DPF1, KIF5A, GABRG2, CACNG3, LINC01122, VSTM2A-OT1, SYT1, ATCAY, EPHX4, LINC01234, OLFM3, HECW1, MIR124-2HG,
CALM3, NSF, DPP10, NAPB, DNAJC6, IDS, PRKAR1B, WSB2, BRSK1, CREG2, C2orf80, SEPTIN3, PACSIN1, ANKS1B, CHRNB2, PPFIA2, SNTG1, PPP2R2B, MGAT5B, RGS4, PTPRD-DT, NRSN1, RGS7, KBTBD11, LGI3,
VSTM2A, BRINP1, GABBR2, CACNG7, AGBL4, DLGAP2, KIF1A, RAP2A, CSMD1, GDAP1, KCTD16, CAMK2N1, MYT1L, CDH8, LINGO1, SLC24A2, PNMA2, CEP15, SYP, PRKACB, PHF24, ADGRB2, FAM120A2P, SYN1, MYO5A,
PLPPR5, CIT, KCNQ3, MAGEE1, RIMS3, ELAVL4, YWHAH, LRRC4C, SYN2, SYT11, ARNT2, AJAP1, PPP3R1, GAP43, SCAMP5, RPH3A, ZDHHC22, TBR1, NRGN, RAB6A, OLFM1, VSNL1, C1orf216, LRRTM3, GDAP1L1,
ARF3, CTNNA2, CTXN2, GABRB3, MAP7D2, CSRNP3, SYNJ1, VXN, LRRTM4, SCN1A, RIMKLA, ENC1, ASTN1, ADGRA1, CEND1, GRIN2A, SGTB, SLITRK1, SNPH, ERC2, SV2A, SVOP, NELL2, CDK5R2, FXYD7,
GRIN2B, ATP9A, GNB1, FOXG1, KCNC2, PREPL, PFN2, CLEC2L, CDK5, PNMA8B, VSTM2B, NRCAM, INA, PHYHIPL, ELFN2, OMG, EPB41L1, CAMK2A, MAP2, LRFN2, PTPRT, APBA1, MLLT11, CASKIN1, ATP6V1H,
FAM217B, WDR7, GRM7, GRIN1, CRACDL, JPH3, CABP1, GPRASP3, NAPG, GABRA3, CAMK1G, CBLN2, MAP2K4, MDGA2, ASPNAT, CTNND2, YWHAG, MOAP1, TMEFF1, SAMD12, ATRNL1, CA11, RAB39B, FSD1, BRINP2,
DCX, TTBK1, R3HDM1, STMN3, HCN2, LINC02389, SEPTIN5, SLITRK5, KIF3A, CPLX1, BEX5, SERP2, CCK, NALF1, SNCB, NLK, NCAM2, NYAP1, ARHGEF9, KRT222, FBXO41, KCNH3, DLG4, SYT13, RUNDC3A,
FAM168A, LRRC4B, CELF4, NRSN2, SYT3, CALM1, KCNJ9, SYN3, BEX4, CDH9, KIF5C, LINC01102, SLC6A17, SNX32, COL26A1, AAK1, PCDH9, SCG3, OR14I1, ZIM2-AS1, GNAO1, AASDHPPT, LANCL2, LASP1NB, RTN1,
TESPA1, PNMA8A, NELL1, GDPD1, FAM163B, LMTK3, TSPAN7, TCEAL7, KIAA0319, RNF208, C12orf76, GABRA1, CNTNAP5, FAM169A, NAP1L3, CDIP1, MCF2L2, ANKRD34C-AS1, RNF11, HMGCLL1, VAMP2, APBA2, ARL6IP1, RORB, LMO4,
B3GAT1, HSD11B1L, PRMT8, STK32C, FRRS1L, FAM234B, NIM1K, PDZD4, SYNGR3, MAPT, FAM171A2, PGBD5, MAP3K10, EIF4E1B, TAFA1, KCNJ4, NETO1, JAKMIP1, CAMK1D, KCNAB2, PCDH8, PABPC1L2B, HPCAL4, LINC00641, SMIM13

Transcription factor: ZNF365 (zinc finger protein 365)
